PHF21A (PHD finger protein 21A)
Homo sapiens, ChIP-Atlas target genes

Method: ChIP-seq peaks within 1 kb of the transcription start site, averaged over public experiments; at most 1,000 genes are listed

Genes ranked by mean peak score (1000):
TDRKH, PWWP2A, RPS6KL1, FARP2, NPAS4, PHF21A, TMEM243, SLC43A2, ICE1, IMPA2, SOWAHC, SEPTIN10, TRIM26, RAB37, ACVR2A, SENP2, RNF187, PMVK, PPP6R1, ZBTB32, FZD1, HMGCR, IQSEC3, CIZ1, HPN,
CCDC88A, MRPL38, BHLHE40, SLC45A4, RAP2A, ZCCHC3, PLEKHM3, TAF4, XKR7, THEM6, RWDD1, ABCC6, GOT1, PIKFYVE, MAP3K3, TP53I3, NOS3, CAPG, CDCA7, INKA2, MTF2, FNBP1L, SPRING1, RNFT2, NRL,
DCAF11, SULT1A4, SULT1A3, COX16, MPND, NBPF1, PEX3, ADAT2, VTA1, NMBR, QTRT2, CCDC191, RBPJ, PNRC1, DCLRE1B, AP4B1, TMED9, STX16, FA2H, DCT, BRD2, F2, F7, SLC7A5, CFAP20,
RABGGTA, MACO1, RAB4B, MTRNR2L2, STAT3, NME1-NME2, NME1, TMEM181, CCNC, MRPS23, MED23, HNRNPD, PABPN1, ARL17B, ARL17A, EMC9, KDM3A, RGMB, HPCAL1, ATP5F1E, MIA2, KIFC1, MTIF2, FUT8, MTRNR2L8,
SF1, STAT1, NDUFS7, WHAMM, RMND1, DCPH1, DBP, UCHL5, RO60, DSP, FBXO21, VSNL1, TATDN3, NSL1, DRG2, CLOCK, RPL27, GPX3, EIF3F, EIPR1, ATAD2, NUF2, SLC33A1, CALM2, CA5A,
FYB2, SF3B6, FAM228B, SLC25A4, ANAPC5, TOR4A, NDUFAF1, MOB4, JUN, PIP4P1, POLR1H, GNE, SEPTIN9, USP1, U2SURP, PIK3R3, GIPC1, INTS12, GSTCD, SLC35A5, ATG3, IRF9, TIGD1, EIF4E2, H4C3,
AP1AR, GTF2H2C_2, SAPCD2, DCAF10, UBE2F, GTF2H2C, GORASP2, MEF2A, EHD4, PKM, NFKBIA, GINS1, PPP1R3C, EPB41L5, IFNAR1, KDM1A, RABGEF1, COPS4, KANSL3, SEMA4G, ANKRD18A, GRN, LAPTM4A, COMMD2, DNAJB5,
OSER1, AJUBA, ZKSCAN2, CFB, ZNF420, LRP12, CRKL, SLC25A36, NUTF2, LRRC75B, CENPT, GPR39, MAPKAPK3, CISH, POLG, PLCXD2, ZNF76, SEC14L5, SLC24A1, INTS14, AGT, CNPY3, CYLD, ZNF410, SSBP1,
MTHFD2L, DYNLT2, ERMARD, POLR3E, DDX18, NEURL2, CTSA, MYH14, MAPK14, IST1, IPO4, PATL1, CYBA, ZSCAN12, PAFAH2, AP3S2, SLC35E2A, NRSN2, PALB2, NOTCH2NLA, DCTN5, AADAT, NOL11, IL7, CDC14B,
CRLS1, PRKCE, MPV17L2, TMEM160, DBI, C2orf76, TPR, ODR4, RBM45, TOP3B, AURKAIP1, EAPP, CCNL1, HEATR5A, TACO1, MEN1, PRMT5, CCNG2, TMEM170A, KPNB1, RRN3, ISOC1, WDR11, CSTF1, AURKA,
TSPYL1, SMARCD2, DSE, ZGPAT, ARFRP1, RNPEP, MOGAT3, HSPE1-MOB4, HSPE1, HSPD1, ZNF286A, GPT, MORN2, DHX57, TOMM40, SRARP, MAD2L1BP, SDR39U1, PDCD6, TAF6, OPA1, NGEF, CNPY4, POLR2J3, HOMEZ,
SLC25A21, EEIG1, SF3A3, METTL9, CPLX2, SEC23A, VKORC1, GBA1, TIMM13, RBM42, RALGAPB, METTL13, ACBD4, RPL32, NDE1, CPPED1, PTPN4, VMAC, NDUFA11, SCAND1, BLOC1S5, MRPL44, POFUT3, PIK3R2, STARD3NL,
SLC25A51, EPC1, MIA3, SNX17, SNRPB, PLXNB1, GTF2H2, EIF2B4, GFER, FOXN2, CCDC107, HYOU1, DENND5B, TRIP4, NOTCH2NLC, ZC3H15, GTF3C3, ZNF576, IRGQ, BAIAP2, HSD17B12, NEK2, LOC100287896, LIPT2, CYREN,
CNEP1R1, LNPEP, IFT38, HIBCH, DCP1A, WASHC2C, ZNF555, KIAA1586, DNAJC19, SURF6, ANKRD36C, NUDT3, PRAME, SNX11, HECTD1, FAM135A, CYCS, HNF1A, HEBP2, TRIM74, PPP2R5A, HMGB1, CX3CL1, MRPL40, HIRA,
DNMT3A, DDIT4, ARRDC4, PPP1R11, ANKRD36, TMEM242, DNAJC22, RRAS, MARCHF7, TOB1, RIOK2, RNF149, CAMSAP2, VPS33A, VCP, WTAP, SOD2, HAAO, AKAP19, STAG1, DDX1, PPIP5K2, GIN1, ASF1B, FMC1-LUC7L2,
FMC1, RPS7, NUDT15, CTDSPL2, PRKAB2, CHD1L, TSLIG3B, EPRS1, TMA16, WWP1, PANK1, TOX4, TF, SAC3D1, RBBP5, RAB2B, MED30, KCTD5, STX12, CNPY2, C2CD5, ANKRD40, FAM76B, COPS8, CEP57,
RPS29, SH3D19, PHF1, CCAR2, TMEM9, DTD2, G6PC3, POM121, SLC7A6, SARDH, ABT1, REXO4, TRMT6, MCM8, WASHC5, PAN2, NSMCE2, CAPRIN2, UGGT1, NDUFAF5, MVD, ESF1, EIF1AD, CHD8, BANF1,
GSTA4, EEF2K, CD99, TRMT2A, RANBP1, FITM2, CGRRF1, NSFL1C, IBTK, RAB5IF, NUP153, LSM2, ZMPSTE24, RMDN2, ESCO2, KLHL20, COX20, TCAF1, DHX8, MYH7B, GSS, WDPCP, MITD1, MDH1, FH,
NIP7, COG8, SIRT4, PCNA, CDS2, PPP5D1P, LAMP1, CALM3, PHF5A, PDIA4, CASC3, ACO2, USPL1, UCP2, UBB, INTS5, GOLPH3L, TTC21B, ABHD16A, KIF1B, ETFA, CTDP1, TAF3, TCIRG1, SRF,
FBXO33, SZT2, PPIL3, NIF3L1, MED8, GPCPD1, SNX5, NSUN3, MGME1, HSPA1B, DHFR2, FADS2, FADS1, GSDMD, CNOT1, MXD1, FOXJ3, ECI1, RBL1, NEURL4, MZT2A, CREBL2, ZSCAN31, PSMF1, ETFDH,
CUEDC1, C4orf46, C5orf34, COQ10B, TBC1D19, HEY2, ZNF337, JMJD1C, DPF3, AGMAT, TMEM98, LYSET, MON1A, MOAP1, RNF43, UBE2Q1, AMBP, C17orf75, SLC35D1, KATNA1, H4C12, SUPT7L, SLC4A1AP, KLHDC10, MIXL1,
TPRKB, AP5S1, CMTR1, C3orf86P, WNK4, USP32, GTF2H5, TBCCD1, DNAJB11, CTNNBL1, PRELID2, ITGAV, FASTKD1, SCP2, TENT5B, SERTAD1, NUP54, ZNF25, TGIF1, SLC39A3, MTX2, CRYM, ARHGEF12, SRFBP1, MMP15,
ZNF335, CAST, ALKBH7, ADRM1, TIMM10, EIF2B3, ARL6IP1, TUT1, SMIM12, EPB41, NAPG, BMF, AHCY, PCYT2, SLC41A3, HERPUD1, ATF4, MAFG, CHAC2, LRRC37A3, STX18, PKP4, TSLIG3A, AARS2, PNPO,
CCL20, AFTPH, SMIM14, PCBD1, C3, ALG9, ZNF425, ZNF398, TTI2, H4C4, PPP1R3E, ACOT6, ZBED11, ZSCAN16, ZER1, FAABTP, OSGEPL1, MTFR2, ITFG2, TRMO, TNFRSF10B, NOP16, HIGD2A, TCHP, SLC35A3,
PPP2R1A, ATAD2B, NANOS1, RASSF4, PLIN2, FRA10AC1, FGD4, CRB1, NHSL1, MFF, CCDC59, PRICKLE4, FRS3, SLX9, CES1, SH2B1, PET117, PCTP, KAT14, BRMS1L, RRP9, PARP3, DDX41, LCAT, CRELD1,
CPOX, TINAGL1, CCNT1, SCARB1, RHOT2, FAM177A1, COMMD4, ZNF292, ZBTB45, JAML, PLS1, ACSL3, ABCB10, COMT, AGXT, TNPO1, BMS1, HIP1, DDT, HYKK, ZNF184, PGD, C6orf89, WDR74, MTMR12,
HSP90AB1, TUBGCP5, DNAJC25-GNG10, DNAJC25, VASN, IFT56, SOS1, ASB6, ACOT7, ZNF860, OSBPL10, RAD54L2, PARK7, HNRNPLL, PRTG, MRPL17, APOM, SLC26A1, CYP2R1, S100A16, AAR2, RIOK1, DDX5, CAGE1, TMT1B,
ETV4, CHCHD5, ZNF391, WDR25, WARS1, MRPL58, IDH3B, EPS8L2, DEAF1, TPM1, SLC51B, IFFO1, CDK5RAP1, CBLL1, TRIM37, NUP107, LAMTOR5, DSTYK, RETSAT, PLOD2, FAM117B, DHX16, ZNF567, DPY19L4, ZNF740,
TRIB1, CSAD, AKAP1, YTHDF2, SKA2, PRR11, HAGH, FAM86B1, FAHD1, HIGD2B, DGCR6L, COPS7B, BBS4, MFAP3, FAM114A2, UBA52, SLC26A6, GPHN, IL1RN, ESCO1, VPS26C, TRIM15, TADA2B, PUS10, PEX13,
CFAP184, MRPL16, FDXR, EXOC2, BBS12, VEGFA, TJAP1, NOTCH2NLB, GORAB, STXBP6, SPHK2, SCO1, RPL18, MST1, MNAT1, FGA, F10, ADPRM, FOSL2, ASXL1, VPS72, RPL37, SUSD2, OSGEP, MAP3K2,
IL11RA, G2E3, CD274, APEX1, ZKSCAN8, WBP2, DZIP3, CIP2A, RNASEH1, TMPRSS6, TMEM230, TDP2, HAX1, ACOT13, PDCL3, CLN5, ZNG1B, SACK1D, TIGAR, ICAM1, IVD, MAZ, LTBR, HDDC2, ATP7B,
ALG11, RPGRIP1L, HNRNPR, FTO, DCBLD2, CYP51A1, CDC73, ZBTB38, UBFD1, TIMM44, NUP214, EARS2, CHGB, ANXA4, PSMA6, MAF, ACAD9, GAMT, CEP120, WWOX, USP30, STARD4, SIRT6, ANKRD24, TSSC4,
PTPN18, MRPL39, MAVS, BIRC6, TOB2, MAN2C1, ZNF232, CYP20A1, AP1G2, NACA, ACBD5, TMEM14B, TBCC, BICRAL, PCK1, OSMR, NR0B2, BCAR3, ZNF687, PTGR2, KHSRP, DCLRE1C, ZSWIM7, TTC19, TMEM41A,
SARS1, NABP2, C2, RBSN, ISG20, SDHAF3, NCOA5, ARHGEF1, ZNF165, SPNS1, ALDOA, UQCRQ, ERLN, PREPL, NOL7, ITGB3BP, GDF9, EFCAB7, CAMKMT, C14orf119, ACIN1, RSAD1, RPS15, TMX3, TBPL1,
TANGO2, CCDC102B, ARVCF, PLK3, FAM227B, DTWD1, ZNF846, RPS3A, ACY1, TK1, RHOT1, LDAH, CTNNB1, YWHAQ, SPTLC2, SMG8, TRAPPC9, PSMD9, NEU1, HPD, PRNP, GOSR2, RUNX1, HNRNPF, VGF,
PARP2, PARL, NR1D1, EDEM2, NT5DC1, MICB, M6PR, KLRG1, ALS2, WDR36, SACM1L, RAP1GAP, CENPF, NOP9, EFTUD2, DHRS1, DNAAF19, ANKAR, UBXN6, NEU4, ID1, DHRS4, MPHOSPH6, USP42, LZTR1,
TOR3A, SRSF11, RPL23A, PHKG2, LRRC40, AOC3, TXNDC11, GINS3, ATP5MC2, ASGR2, ZNF23, TMEM106B, SMIM26, NKAP, FANCL, TMEM14A, PSMB5, PKLR, LOC110384692, HUS1, C4B_2, C4B, C4A, ZFP36L2, SMIM29,
VARS1, TIGD6, NGDN, HMGXB3, H4C11, GTF2H4, USP37, UBALD2, PERCC1, ING5, IGDCC3, FOXA2, CNOT9, ALDH4A1, TRIM44, PPP4R3B, ATXN2L, TRIM50, SMPDL3A, SLC2A6, POLDIP3, OGFR, MKRN2, DEPDC1, RBM22,
HNMT, GGCT, EEF1AKMT2, ASPH, TEFM, SLC30A6, MSANTD2, LUC7L2, LARP1, ADAM17, ZNF219, SLC16A3, PPIL1, BARD1, ARRB1, ZNF862, TAP1, SPAG16, SMIM15, SLC25A13, PSMB9, ZNF397, RAB17, CWC25, EIF4A3,
ARIH1, ALG10B, AIG1, TOR1AIP1, GCFC2, ZFYVE19, RTTN, DNAJC17, LMNB1, E2F6, PRRT1B, NCOA3, BABAM1, TRPC4AP, SMG1, SAMD10, RETREG2, GPR160, CNPPD1, CHD6, UTP3, SLX1B, SLX1A, NFAT5, MBTPS1
